# regulation of membrane depolarization

Organism: Canis lupus familiaris
Source: Gene Ontology annotations
Aspect: biological process
Evidence codes: IBA biological aspect of ancestor; IEA electronic annotation

Any process that modulates the rate, frequency or extent of membrane depolarization. Membrane depolarization is the process in which membrane potential changes in the depolarizing direction from the resting potential, usually from negative to positive.

Genes annotated directly (3):
- NEDD4L (NEDD4 like E3 ubiquitin protein ligase): involved in, IEA
- TRPC4 (transient receptor potential cation channel subfamily C member 4): involved in, IEA
- RANGRF (RAN guanine nucleotide release factor): involved in, IEA

Genes annotated directly: involved in, IBA; IEA (4):
HCN1, HCN2, HCN3, HCN4

Further genes annotated to more specific terms (15):
- LRRK2 (leucine rich repeat kinase 2)
- GJA5 (gap junction protein alpha 5)
- ALB (albumin)
- CAV3 (caveolin 3)
- SMAD7 (SMAD family member 7)
- SCN5A (sodium voltage-gated channel alpha subunit 5)
- ABCD1 (ATP binding cassette subfamily D member 1)
- SCN3B (sodium voltage-gated channel beta subunit 3)
- MYOC (myocilin)
- IFI6 (interferon alpha inducible protein 6)
- SLMAP (sarcolemma associated protein)
- SCN2B (sodium voltage-gated channel beta subunit 2)
- MLLT11 (MLLT11 transcription factor 7 cofactor)
- SCN10A (sodium voltage-gated channel alpha subunit 10)
- PTPN3 (protein tyrosine phosphatase non-receptor type 3)

Identifier: GO:0003254
Parent terms: is a regulation of membrane potential; is a regulation of cellular process
Regulates: regulates membrane depolarization
Child terms with annotated genes: regulation of mitochondrial depolarization (6); regulation of atrial cardiac muscle cell membrane depolarization (5); regulation of ventricular cardiac muscle cell membrane depolarization (4); regulation of membrane depolarization during action potential (3); negative regulation of membrane depolarization (3); positive regulation of membrane depolarization (2)
